GO term: interleukin-18 binding
Species: Rattus norvegicus
Database: Gene Ontology annotations
Description: Binding to interleukin-18.
Identifier: GO:0042007
Synonyms: IL-18 binding
Parent terms: is a cytokine binding
Aspect: molecular function
Evidence codes: IBA biological aspect of ancestor; IEA electronic annotation; ISO sequence orthology; TAS traceable author statement

Genes annotated directly (3):
- Il18bp (interleukin 18 binding protein): enables, IEA; IBA; ISO
- Il18r1 (interleukin 18 receptor 1): enables, IEA; ISO
- Il18rap (interleukin 18 receptor accessory protein): enables, TAS PMID:14644029
